NKX3-2 (NK3 homeobox 2)
Homo sapiens, ChEA3 tissue library, lung

Content: genes co-expressed with the factor in samples of this tissue

Co-expressed genes (300):
DSCR8, GAGE1, CSAG1, SYCE1, RASGEF1C, DUSP5P1, NXF2, MAGEA12, COX7B2, PPFIA3, TACC3, GAGE13, OR8A1, ASPNAT, PAGE5, CCAR2, HNRNPUL1, RPL7A, DSCR4, PCDHA3, MAGEA2, PHF19, SREBF1, PCDHB6, FOXRED2,
PCDHA2, FOXR2, CSAG2, MTA1, GTF2IP6, PTPA, MAN1B1, CTBP2P1, NELFB, BAGE5, CPSF1, PANX3, NUP188, RP11-167P23.4, NXF2B, RP11-754I20.1, GGT4P, AACSP1, HNRNPL, ERCC2, UBQLN4, MGAT5B, RP11-1E11.1, ATP8B3, MAEA,
ENTR1, CCNB3, ACTG1, IGHVIII-38-1, SPINDOC, SHBG, MAEL, FMR1NB, RAC3, CIZ1, LETM1P2, AF186192.5, FTCD, HDGF, PKN3, SMG9, CCT3, RP11-21I4.3, MED22, MEIOB, H2AB3, PFKM, CU104787.1, MAGEA3, HOMER2P1,
MAGEA6, MBTPS1, PRRC2A, PFN2, DYNC2I2, PKM, ZNF768, GANAB, ZNF733P, LMNB2, TAL2, C8orf33, GAGE12J, FTSJ3, RNF40, ADGRA3, EHMT2, SMPD4, CBX8, RP11-88I21.1, DHX30, TDRD12, RP11-589M2.1, MCM7, YBX2,
SUPT5H, RP11-341D18.5, TEX22, MAGEA5P, OR8Q1P, GAGE2E, EFNB3, NONO, COG4, EEF1G, SOX12, GOLGA6L16P, ZNF300, FBL, GSK3A, PYCR1, KLHL17, RNF17, AHRR, SMARCD1, CTB-50L17.10, PAK4, PRDM13, NSD2, ERF,
NKX2-6, TOMM40, OR6L1P, TSSK5P, RABL6, RP11-73M18.2, DRAP1, MOCS1P1, CDCA4, ZMYND19, PRMT5, HTR2C, VARS1, MAGEA8, RP11-344E13.1, RACGAP1, PCDHA1, RUMY3, CSAG4, ESPL1, SF3B2, SNAPC4, CDK16, TARBP2, SCRIB,
MAGEA2B, SART1, RECQL4, SAMD4B, PRPF19, CSAG3, XPO7, WDR62, RHOXF2, USP22, SUPT16H, FANCG, DHX40, TMEM74, RPS7, CCT7, TPTE, MCM4, RPL12, MTA2, RP11-676B18.2, AHCY, CNN2P2, WDR5, SMARCB1,
UBAP2L, PRKCA, ZC3H18, UCK2, KIFC1, GOLGA6L11P, HIRA, PCDHB15, ZNF512B, GTF2IP8, NOC2L, IMPDH2, VN2R19P, APEX1, DDOST, AC027612.4, ZMYM3, CKAP2L, SAE1, RTP2, BFSP1, STOML2, REXO4, ENO1, SLC25A15P4,
PLCB3, PUF60, CTBP1, CKB, ABCA2, SYT1, NIBAN2, NLE1, RBM10, H2AB2, LLGL1, KIF18B, RAD23B, BUB1B, CSH2, CDC25A, VCP, PAF1, FOXK2, ANAPC2, DHX15, ALYREF, METTL13, CIC, PPP5C,
MTX1, TMEM250, RAI1, PCDHGA11, MRPL12, PWP2, BAG6, GOLM1, TMEM129, SSRP1, CAMSAP1, GLI4, NIPSNAP1, RGP1, BOP1, NOP14, PSMD5, TYMS, FOXM1, RPL8, USP19, TRAF7, RP11-78F17.3, NSMF, KDM5C,
UBE2Q1, PRCC, HSF1, RAC1P9, MTFR1, DVL1, KB-1269D1.8, PPP1R14B, ATP5ME, CBX6, ZCCHC3, TIMELESS, TONSL, UBE2O, CAD, TCAM1P, MDC1, TPX2, ATAD3A, LMNB1, IGHV7-40, SNRNP200, GCN1, SMG5, POLD1,
SALL3, TUBB, FGFRL1, DHRS2, PAICS, IFITM10, STRN4, KIF2C, ATP5F1B, RCC2, NCAPD2, SNRPA, NOB1, PHKA1, CDCA5, MAPKAP1, SMYD5, ZBTB12, CBX2, C1QTNF9B, FBXL19, PSMD8, TAF6, MEN1, AC018696.1
